Organism: Canis lupus familiaris
Source: Gene Ontology annotations
Aspect: molecular function
Evidence codes: IEA electronic annotation

Genes annotated directly: enables, IEA (5):
- NAA60 (N-alpha-acetyltransferase 60, NatF catalytic subunit)
- NAA30 (N-alpha-acetyltransferase 30, NatC catalytic subunit)
- NAA50 (N-alpha-acetyltransferase 50, NatE catalytic subunit)
- NAA20 (N-alpha-acetyltransferase 20, NatB catalytic subunit)
- A0A8I3NIK5

GO term: protein N-terminal-methionine acetyltransferase activity
Catalysis of the reaction: acetyl-CoA + N-terminal L-methionyl-[protein] = CoA + H+ + N-terminal N(alpha)-acetyl-L-methionyl-[protein].
Identifier: GO:0120518
Synonyms: peptide-methionine-alpha-N-acetyltransferase activity
Parent terms: is a protein-N-terminal amino-acid acetyltransferase activity
